Organism: Mus musculus
Source: TFLink, small- and large-scale evidence

Targets (848):
1810010H24Rik, 2010109A12Rik, 4930447C04Rik, 6430550D23Rik, A1cf, A630076J17Rik, A630095N17Rik, A930009A15Rik, Aacs, Aak1, Aasdh, Aass, Abcc3, Abcd2, Abhd17c, Abhd4, Abhd5, Abtb2, Acadm, Acox2, Acsm3, Actb, Acy3, Acyp1, Adcy10,
Adgrv1, Adipor2, Agbl5, Agmo, Agrn, Ahsg, AI854703, Akap9, Akr1c14, Akt1, Akt1s1, Akt2, Albfm1, Aldh4a1, Aldh6a1, Aldoc, Alkbh8, Als2, Alyref2, Ambp, Amfr, Amy1, Ankrd17, Anks3, Antxr1,
Anxa3, Aox1, Ap1ar, Ap4m1, Apoa2, Apoa5, Apob, Apon, Arhgap12, Arhgap18, Arid2, Arih2, Arl6ip5, Arpc5, Arrb2, Arrdc5, Arsk, As3mt, Asgr2, Atf1, Atf2, Atf6, Atp5f1b, Atp5mc2, Atp5mj,
Atp6v0e, Atraid, Atxn7l1, AW146154, B230217C12Rik, Bace1, Baz2a, Bcas3, Bckdk, Bco2, Bet1l, Bmp6, Bmpr1b, Bok, Bola1, Bptf, Brca2, Bri3, Btbd8, C1rl, C4bp, C8b, C9, Ca14, Cables2,
Cad, Capn10, Capn15, Capn3, Casd1, Casp1, Cblc, Cbll1, Cbs, Cbx8, Cc2d2a, Ccdc107, Ccdc28a, Ccdc71, Ccdc93, Ccnd3, Ccne2, Ccni, Ccr9, Cct8, Cd2ap, Cdadc1, Cdc25a, Cdk2ap2, Cdx2,
Cep120, Ces1d, Cfap54, Cfb, Cfhr1, Cfi, Chic2, Chmp6, Chp1, Ciao3, Cic, Cited2, Clcc1, Cln8, Cnnm3, Cnot12, Cnppd1, Coa4, Cog3, Col15a1, Col18a1, Colgalt2, Copg1, Coq10b, Coq3,
Cox11, Cox20, Cpn1, Cps1, Crb3, Crebl2, Crtc2, Cry2, Cryzl1, Csn1s2a, Ctsa, Ctsc, Cutal, Cxcl1, Cyp2a12, Cyp2a22, Cyp2b10, Cyp2c37, Cyp2c39, Cyp2d26, Cyp2d40, Cyp2d9, D17H6S53E, D630039A03Rik, Dapk1,
Dbpht2, Dcaf11, Dcaf6, Dcakd, Dclre1a, Dctn6, Ddx54, Depp1, Deptor, Dhx37, Dhx38, Dhx58, Dmap1, Dmgdh, Dmtn, Dmxl1, Dnai3, Dnajc24, Dnase2b, Dnm3, Dnmt3a, Dnttip2, Dram2, Drc4, Dsc2,
Dusp16, Dusp6, E2f3, Ect2, Edem2, Eef1a1, Eef1b2, Efcab11, Efna1, Egln2, Ehmt1, Eif1, Eif2d, Eif3c, Eif4ebp3, Eif4enif1, Eif4g3, Eif6, Elk4, Elp3, Elp5, Entpd5, Eogt, Epb41l4b, Epm2a,
Ercc3, Ergic1, Ergic3, Errfi1, Etaa1, Etv5, Evi5l, Exph5, Extl2, Ezh1, F13b, F2, F9, Fam114a2, Fam124a, Fam169b, Fam221a, Fam53c, Fancc, Fbxl3, Fbxo30, Fbxo46, Fbxw2, Fbxw8, Fcf1,
Fcgrt, Fermt2, Fetub, Fezf1, Fgb, Fgd6, Fgf1, Fggy, Fgl1, Fkbp5, Flot1, Flt1, Flywch1, Fmo1, Fnip1, Foxa2, Foxp1, Foxp2, Foxq1, Frat1, Frat2, Frs2, Fry, Fsip1, Fuca1,
Furin, Gabarapl1, Galr3, Garin2, Gata3os, Gata6, Gba2, Gbp11, Gbp2, Gbp5, Gcat, Gcc2, Gcnt2, Gemin5, Gfod1, Gfpt1, Ggnbp2, Ggt6, Glo1, Gm10337, Gm10762, Gm12185, Gm20449, Gm21985, Gm527,
Gm5431, Gmeb2, Gna14, Got1, Got2, Gpr19, Gpr35, Gprc5c, Grb2, Grk5, Grpel1, Grtp1, Gsdmd, Gstm1, Gstt2, Gtf2a1, Gtf2i, Gys2, H2-K1, H2-T24, H2ac11, H2ac13, H2ac22, H2ac23, H2ac4,
H2ac6, H2ac7, H2ac8, H2bc14, H2bc18, H2bc21, H2bc3, H2bc4, H3c2, H4c1, Habp2, Hacd3, Havcr1, Hbp1, Hbs1l, Hdgfl2, Hes1, Hes6, Hexim2, Hgd, Hibadh, Hist1h2ap, Hlf, Hmgb1, Hnf1a,
Hnrnpdl, Hpx, Hsd17b2, Hspa13, Hspbp1, Iba57, Ido2, Ifna7, Igf1, Igfbp4, Il1r1, Il1rn, Il4ra, Il6st, Immt, Inava, Inmt, Ino80c, Inpp5e, Insig2, Intu, Iqcb1, Iqck, Itga2b, Itgal,
Itih2, Jade1, Junb, Kat14, Kcnu1, Kdm3b, Kiaa0100, Kif20a, Kif9, Kifbp, Kiz, Klf3, Klf5, Klf7, Klf9, Klhdc8a, Klhdc8b, Klhl15, Klhl18, Klkb1, Knl1, Kxd1, Lamtor4, Lbp, Ldha,
Lgi1, Lin52, Lmo3, Lmo7, Lpin2, Lrfn5, Lrg1, Lrp1, Lrp12, Lrp2bp, Lrrc3c, Lrrc58, Lrrfip2, Lsm6, Lyn, Macrod1, Mafg, Mafk, Magi1, Maml3, Man2a1, Map4, Marchf2, Marchf5, Mast2,
Mat2b, Max, Mb21d2, Mbnl1, Mcm7, Med13l, Med24, Meis1, Mesd, Mfsd1, Mga, Mical2, Mios, Mknk2, Mkx, Mmp25, Mob4, Mon1a, Mon2, Mpc2, Mpeg1, Mplkip, Mpped2, Mpzl1, Mpzl2,
Mroh1, Mrpl16, Mrpl4, Mrpl44, Mrpl45, Mrpl47, Mrps18c, Msantd2, Mtarc1, Mtarc2, Mtmr14, Mup20, Mup3, Mxd1, Myh14, N4bp1, Naa30, Nagk, Nap1l3, Nav3, Ncaph, Nckap5, Ncoa2, Ncoa4, Ndor1,
Ndrg2, Ndufa6, Ndufaf1, Ndufs1, Ndufs6, Ndufs8, Necab1, Nek8, Neu2, Neurl2, Nfasc, Ngef, Nhlrc2, Nicn1, Nipsnap1, Nisch, Nme6, Nmt1, Nnmt, Nos1ap, Nqo2, Nr0b2, Nsmce4a, Nsun6, Nub1,
Oas1a, Olig1, Optn, Or1e29, Or1j21, Or2y1, Or5m5, Orc4, Osbpl1a, Otud1, Otud7b, Oxa1l, Oxsm, P2ry4, Pag1, Pah, Paics, Paip2b, Palld, Parp2, Paxip1, Pcyox1, Pdk4, Pdpk1, Pdxdc1,
Peli2, Pemt, Per1, Pfdn6, Pgam1, Pgap2, Pglyrp2, Pglyrp3, Phf3, Phkg2, Phlda1, Phrf1, Pi4k2a, Pigr, Pik3ca, Pip4p1, Pitx2, Pknox1, Pla1a, Plcg1, Plekhg2, Plg, Plin1, Pml, Pnpla8,
Pnrc1, Pole2, Polg, Polr3b, Pop1, Pot1a, Ppara, Ppp1r15a, Ppp2r5e, Prcc, Prdx5, Prdx6, Prg4, Prickle2, Prkag2, Prkar2a, Prkn, Prkrip1, Prps1, Prr14, Psd4, Psen2, Psma3, Psma4, Psmb5,
Psmb6, Psmd4, Psmd7, Psmf1, Ptcd2, Ptprd, Pxk, Pxn, Qsox2, R3hdm1, Rabgap1, Rack1, Rad52, Ralbp1, Ralgps1, Ramac, Rasa1, Rasgef1b, Rassf6, Rbbp5, Rbbp6, Rbm6, Rbp1, Rbp4, Rbpms,
Rcc1l, Rdx, Reep3, Retreg2, Rexo1, Rexo2, Rfx3, Rgp1, Rhobtb1, Ric8a, Rif1, Rilpl2, Rita1, Rmnd5a, Rnasek, Rnf103, Rnf113a2, Rnf114, Rnf149, Rnf157, Rnf214, Rnf39, Ropn1l, Rora, Rorc,
Rpgrip1, Rpl22, Rpl29, Rpl7, Rpl7l1, Rps11, Rps7, Rptor, Rsbn1l, Rsrc1, Rtl9, Rtp3, Rusc2, Rwdd3, Rxrb, Saa4, Samd8, Sardh, Sass6, Scaf11, Scaf8, Scarb1, Scmh1, Scn8a, Scp2,
Sdc4, Sdf2, Sec62, Selenop, Sephs2, Septin7, Serinc1, Serpina1b, Serpina1c, Serpina1d, Serpina1e, Serpina6, Serpinb11, Serpine1, Setd1a, Sft2d1, Sgms1, Sh3d19, Shc1, Six6, Skic3, Slc12a6, Slc13a2, Slc15a4, Slc15a5,
Slc17a2, Slc1a3, Slc22a26, Slc26a1, Slc2a2, Slc2a9, Slc35d1, Slc35e2, Slc36a4, Slc38a3, Slc39a14, Slc39a7, Slc40a1, Slc41a2, Slc41a3, Slc66a2, Slc6a12, Slc7a2, Slco2a1, Slu7, Smad7, Smarcad1, Sntb2, Snx21, Snx5,
Socs2, Sorbs3, Sos2, Sox12, Spp2, Spryd4, Sqor, Srsf10, Srsf12, Ssh2, St8sia4, Stag2, Stk32b, Stx12, Suds3, Sugct, Sult1d1, Sult2a8, Syngr4, Sys1, Syt12, Tada1, Taf4, Tbc1d17, Tbc1d22a,
Tbc1d31, Tbrg4, Tbx3, Tcp11l2, Tdp1, Tenm4, Tent4b, Tent5b, Tfap4, Tfe3, Tgif1, Tgtp1, Tgtp2, Thbs3, Thg1l, Thoc3, Timm23, Tjp1, Tlcd1, Tle1, Tlr11, Tmcc3, Tmem140, Tmem143, Tmem203,
Tmem216, Tmem243, Tmem259, Tmem71, Tmod4, Tmprss6, Tmx1, Tnfrsf14, Tnip1, Tpp2, Traf3ip2, Tram1, Trappc10, Trappc13, Trappc3l, Trappc9, Trf, Trib1, Trim14, Trim23, Trim28, Trmt112, Trmt13, Trnau1ap, Trpv2,
Tsc22d4, Tspan12, Ttc33, Ttc36, Tusc2, Txnip, Txnl4b, Tymp, Uba2, Ubb, Ube2e3, Ube3a, Ubn2, Ubxn1, Ugdh, Ugt2b1, Ugt2b34, Umad1, Uox, Upp2, Uqcc6, Uroc1, Usp45, Utp6, Vcam1,
Vmp1, Vps13b, Vps26b, Vps36, Vrk2, Vwa2, Vwa3b, Wasf2, Wdr45, Wdr46, Wdr48, Wdr5b, Wdr73, Wdsub1, Wfs1, Wwp1, Xpa, Xpo7, Yipf4, Ypel3, Ypel5, Ythdc1, Zbtb2, Zbtb20, Zbtb48,
Zc3h15, Zc3hc1, Zer1, Zfhx4, Zfp110, Zfp248, Zfp280b, Zfp282, Zfp318, Zfp354a, Zfp36l2, Zfp395, Zfp784, Zfp874a, Zfp874b, Zfp91, Zfp949, Zfp972, Zfpm1, Zfyve1, Zhx3, Zpr1, Zswim4

Transcription factor: Foxa3 (forkhead box A3)
